Klebsiella phage RAD2: curated Gene Ontology annotations
Source: UniProt-GOA
Evidence codes: IDA direct assay

symbiont entry into host cell via disruption of host cell glycocalyx (biological process, GO:0098996)
- RAD2_02 (Depolymerase, capsule K2-specific): involved in, IDA PMID:34431721
